Gene list: DNA methylation
Species: Homo sapiens
Database: Harmonizome dataset Reactome Pathways 2024
Description: The covalent transfer of a methyl group to either N-6 of adenine or C-5 or N-4 of cytosine. (Gene Ontology, GO_0006306)
Link: https://reactome.org/PathwayBrowser/#/R-HSA-5334118
Set type: pathway
Association: protein-pathway associations from curated pathways
Measurement: association by literature curation

Genes (33):
H2BC13 H2AB1 H3C15 H2AJ DNMT3B H2BC21 H2AZ2 H2AC7 H2BC17 H3C8 H2BC15 H2BC1 UHRF1 H2BC4 DNMT3L H2AC20 H3-3A H2AC4 H2BC3 DNMT1 H4C1 H2BC12L H2AC6 DNMT3A H2BC9
H2BC14 H2AC14 H2BC26 H2BC11 H2AX H2BC12 H2BC5 H2AC18
